Organism: Homo sapiens
Source: MSigDB 2026.2.Hs, Human Phenotype Ontology

Members (20):
- LYN (LYN proto-oncogene, Src family tyrosine kinase)
- PGM3 (phosphoglucomutase 3)
- C1QB (complement C1q B chain)
- FCGR2A (Fc gamma receptor IIa)
- DNASE1L3 (deoxyribonuclease 1L3)
- POLR3F (RNA polymerase III subunit F)
- SYK (spleen associated tyrosine kinase)
- FCGR2B (Fc gamma receptor IIb)
- DNASE1 (deoxyribonuclease 1)
- PNP (purine nucleoside phosphorylase)
- MEFV (MEFV innate immunity regulator, pyrin)
- ARPC1B (actin related protein 2/3 complex subunit 1B)
- HCK (HCK proto-oncogene, Src family tyrosine kinase)
- NOD2 (nucleotide binding oligomerization domain containing 2)
- TBK1 (TANK binding kinase 1)
- IL12RB1 (interleukin 12 receptor subunit beta 1)
- PTPN6 (protein tyrosine phosphatase non-receptor type 6)
- WAS (WASP actin nucleation promoting factor)
- DOCK8 (dedicator of cytokinesis 8)
- TREX1 (three prime repair exonuclease 1)

Gene list: HP_VASCULITIS_BY_ANATOMICAL_SITE
Vasculitis by anatomical site. Vasculitis categorized according to the anatomical site where the finding is localized. []
Exact source: HP:0034784
